# ectodermal dysplasia

Organism: Xenopus laevis
Source: Alliance of Genome Resources disease annotations
Evidence codes: IEA electronic annotation

A syndrome characterized by abnormal development in 2 or more ectodermal structures (hair, nails, teeth, and sweat glands) without other systemic findings.

Associated genes (21):
- wnt10a.L (Wnt family member 10A L homeolog): implicated via orthology, IEA based on WNT10A (Hsa)
- wnt10a.S (Wnt family member 10A S homeolog): implicated via orthology, IEA based on WNT10A (Hsa)
- rhoa.L (ras homolog family member A L homeolog): implicated via orthology, IEA based on RHOA (Hsa)
- uba2.L (ubiquitin like modifier activating enzyme 2 L homeolog): implicated via orthology, IEA based on UBA2 (Hsa)
- gtpbp1.L (GTP binding protein 1 L homeolog): implicated via orthology, IEA based on GTPBP1 (Hsa)
- pkp1.L (plakophilin 1 L homeolog): implicated via orthology, IEA based on PKP1 (Hsa)
- fosl2.S (FOS-like antigen 2 S homeolog): implicated via orthology, IEA based on FOSL2 (Hsa)
- krt17.S (keratin 17 S homeolog): implicated via orthology, IEA based on KRT17 (Hsa)
- uba2.S (ubiquitin like modifier activating enzyme 2 S homeolog): implicated via orthology, IEA based on UBA2 (Hsa)
- nectin1.L (nectin cell adhesion molecule 1 L homeolog): implicated via orthology, IEA based on NECTIN1 (Hsa)
- pkp1.S (plakophilin 1 S homeolog): implicated via orthology, IEA based on PKP1 (Hsa)
- rhoa.2.S (ras homolog gene family, member A, gene 2 S homeolog): implicated via orthology, IEA based on RHOA (Hsa)
- fosl2.L (FOS-like antigen 2 L homeolog): implicated via orthology, IEA based on FOSL2 (Hsa)
- gtpbp1.S (GTP binding protein 1 S homeolog): implicated via orthology, IEA based on GTPBP1 (Hsa)
- grhl2.L (grainyhead like transcription factor 2 L homeolog): implicated via orthology, IEA based on GRHL2 (Hsa)
- nectin1.S (nectin cell adhesion molecule 1 S homeolog): implicated via orthology, IEA based on NECTIN1 (Hsa)
- tp63.L (tumor protein p63 L homeolog): implicated via orthology, IEA based on TP63 (Hsa)
- rhoa.S (ras homolog family member A S homeolog): implicated via orthology, IEA based on RHOA (Hsa)
- grhl2.S (grainyhead like transcription factor 2 S homeolog): implicated via orthology, IEA based on GRHL2 (Hsa)
- tp63.S (tumor protein p63 S homeolog): implicated via orthology, IEA based on TP63 (Hsa)
- krt17.L (keratin 17 L homeolog): implicated via orthology, IEA based on KRT17 (Hsa)

Further genes annotated to more specific terms (127):
ctsc.S hdac4.S kctd1.S hoxc13.L mmp9.2.L edar.S ctsc.L hras.L pik3r5.S flna.L tspear.S hoxc13.S ikbkg.L atm.L vegfa.S smarcb1.L arhgap31.S gja1.L hdac4.L fig4.L nf1.L bmp4.L bax.L kremen1.S eda.S
lef1.L bms1.L lztr1.S cdh3.S bmp4.S ift122.L notch1.L gnaq.L mre11.L ccnd1.L epas1.L bglap.S ift140.L pik3r5.L ccnd1.S vhl.L epas1.S edaradd.L itgb4.L evc.L edar.L mmp3.L kdf1.S hif1a.L itgb4.S
tsc1.L dll4.L tsc2.L cdh3.L pcna.L bax.S pigl.L rbpj.L dll4.S fn1.L lztr1.L nf2.L porcn.L wdr35.S lef1.S setbp1.S kctd1.L flna.S krasl.S nfkbia.L eogt.L kdf1.L smarcad1.S ubr1.L snap29.S
nf2.S mmp9.2.S pnkp.S ift43.L gja1.S mims1.L kremen1.L nfkbia.S smarcb1.S nf1.S mims1.S hif1a.S krasl.L slc18a1.S rbpj.S il6.L snap29.L dock6.L vegfa.L slc18a1.L tsc1.S tsc2.S braf.L ifng.S notch1.S
braf.S smarcad1.L edaradd.S map2k1.L med12.L ercc2.L mmp9.S nras.L gnaq.S cilk1.L vhl.S map2k1.S itga6.L mmp2.S cox7b.S ift122p.S evc2.L itga6.S il6.S tspear.L pcna.S ifng.L eda.L setbp1.L cox7b.L
arhgap31.L fn1.S

Identifier: DOID:2121
Synonyms: ACC; anhidrotic ectodermal dysplasia; anhidrotic ectodermal dysplasias; anhydrotic ectodermal dysplasia; anhydrotic ectodermal dysplasias; aplasia cutis congenita
Parent terms: is a syndrome; is a Skin Abnormalities; is a Genetic Skin Diseases; is a Multiple Abnormalities
Child terms with annotated genes: pachyonychia congenita (2); cranioectodermal dysplasia (6); ADULT syndrome (2); Adams-Oliver syndrome (10); cardiofaciocutaneous syndrome (6); Ohdo syndrome (1); Rapp-Hodgkin syndrome (2); Yunis-Varon syndrome (1); junctional epidermolysis bullosa with pyloric atresia (4); cleft lip-palate-ectodermal dysplasia syndrome (2); EEC syndrome (2); Schinzel-Giedion syndrome (2); spondyloepimetaphyseal dysplasia with tracheal stenosis and ectodermal dysplasia (2); orofacial cleft 7 (2); nonsyndromic aplasia cutis congenita (1); BASAN syndrome (2); ankyloblepharon-ectodermal defects-cleft lip/palate syndrome (2); palmoplantar keratoderma and congenital alopecia 1 (2); scalp-ear-nipple syndrome (2); Schopf-Schulz-Passarge syndrome (2); ectodermal dysplasia, ectrodactyly, and macular dystrophy syndrome (2); ectodermal dysplasia 13 (2); pure hair and nail ectodermal dysplasia (2); ectodermal dysplasia 14 (2); oculoectodermal syndrome (2); photosensitive trichothiodystrophy 1 (1); linear skin defects with multiple congenital anomalies 2 (2); Ellis-Van Creveld syndrome (3); Johanson-Blizzard syndrome (1); hypohidrotic ectodermal dysplasia (13); focal dermal hypoplasia (1); Papillon-Lefevre disease (2); Neurocutaneous Syndromes (60)
